Set: mitotic spindle (GO:0072686)
Species: Caenorhabditis elegans
Database: WormEnrichr library GO Cellular Component AutoRIF
Set type: genes linked to the term through PubMed papers that mention both

Genes (187):
ags-3, air-2, ajm-1, anc-1, ani-1, apc-1, apr-1, aspm-1, baf-1, bub-1, cccp-1, cdc-48.1, cdc-48.2, cdk-1, ced-10, ced-2, ceh-13, cgh-1, cls-2, cls-3, cmd-1, csnk-1, cul-2, cul-3, cyb-3,
czw-1, daf-18, dbl-1, dlg-1, dli-1, dnc-1, dnc-2, dog-1, dyn-1, dyrb-1, eat-16, egl-10, egl-13, egl-30, egl-44, egl-46, emb-1, emb-27, emb-30, emr-1, F46C5.9, fzy-1, gei-17, goa-1, gpa-1,
gpa-10, gpa-11, gpa-12, gpa-13, gpa-14, gpa-15, gpa-16, gpa-17, gpa-2, gpa-3, gpa-4, gpa-5, gpa-6, gpa-7, gpa-8, gpa-9, gpb-1, gpb-2, gpc-1, gpc-2, gpr-1, gpr-2, gsa-1, gsk-3, gsp-1,
gsp-2, hal-3, ham-1, hcp-3, hecd-1, him-10, him-3, ify-1, ipla-1, klp-15, klp-16, klp-18, klp-19, klp-7, lem-2, let-92, let-99, lig-4, lin-14, lin-17, lin-23, lin-28, lin-31, lin-41, lin-44,
lin-5, lis-1, lit-1, lmn-1, math-33, mbk-2, mdf-1, mdf-2, mei-1, mei-2, mel-26, mel-28, mes-1, mesp-1, mex-5, mex-6, mif-2, mig-5, mom-5, mop-25.2, nmy-2, npp-15, odr-3, ostd-1, paa-1,
par-1, par-3, par-6, pie-1, pig-1, pkc-3, plk-1, pop-1, ppfr-1, ppfr-4, pph-4.1, pph-6, ppk-1, prom-1, rfl-1, rgs-7, ric-8, rnf-1, rsa-1, rsa-2, sad-1, san-1, saps-1, sas-1, sas-4,
sas-5, sas-6, sax-1, sdn-1, sds-22, sep-1, smo-1, spd-1, spd-2, spd-3, spd-5, src-1, strd-1, such-1, sun-1, sur-6, szy-2, szy-20, T16G12.1, tac-1, tcc-1, top-2, tpxl-1, ubc-9, ubxn-2,
ulp-1, ulp-4, unc-116, unc-75, unc-84, usp-46, wrm-1, zen-4, zyg-1, zyg-12, zyg-8, zyg-9
